cellular response to polyamine macromolecule
Homo sapiens, Gene Ontology annotations

Any process that results in a change in state or activity of a cell (in terms of movement, secretion, enzyme production, gene expression, etc.) as a result of a polyamine macromolecule stimulus.

Identifier: GO:1904584
Synonyms: cellular response to polyamine; cellular response to polyamines
Parent terms: is a cellular response to nitrogen compound; is a response to polyamine macromolecule
Aspect: biological process
Evidence codes: IEA electronic annotation

Genes annotated directly (1):
- JUND (JunD proto-oncogene, AP-1 transcription factor subunit): involved in, IEA
